Organism: Sus scrofa
Source: Gene Ontology annotations
Aspect: molecular function
Evidence codes: IBA biological aspect of ancestor; IEA electronic annotation

Genes annotated directly (1):
- SQOR: enables, IBA; IEA

GO term: sulfide:quinone oxidoreductase activity
Catalysis of the reaction: H2S (hydrogen sulfide) + a quinone = S0 (sulfane sulfur) + a hydroquinone.
Identifier: GO:0070224
Synonyms: sulfide-quinone reductase activity; sulphide:quinone oxidoreductase activity
Parent terms: is a oxidoreductase activity, acting on a sulfur group of donors, quinone or similar compound as acceptor
